TWIST1 (twist family bHLH transcription factor 1)
Homo sapiens, ChEA3 tissue library, retina

Content: genes co-expressed with the factor in samples of this tissue

Co-expressed genes (300):
REXO2, VAMP5, STK17A, TAGLN2, NIBAN2, GPR176, FADD, PPP1R14B, YY2, CITED2, CCDC71L, ANTXR2, QSOX1, TNFRSF12A, ARPC1B, CKLF-CMTM1, AVEN, IKBIP, AC093616.4, WBP1LP2, STAT6, FRMD6, UCN2, TWIST2, EVA1B,
IFNWP19, FOXA1, CD151, RPS9P1, STBD1, PLEKHN1, PCED1B, CBR3, TMEM165, EVA1A, CLCF1, VEGFC, MAP7D3, PHLDA2, NAT1, FOSL1, IKBKGP1, CLIC4, PLIN3, TXNRD1, ULBP2, RIN1, CTTN, C12orf75, S100A3,
RECQL, PARVA, IRAK1, IFNE, CLMP, C17orf67, CDKN2A, LGALS1, CDH13, BAG3, IKBKE, AXL, EMP3, CD59, FHL2, ANXA2, PNPLA2, S100A16, CAPN2, DCBLD1, TNIP2, AP1S1, MBNL1, FLOT1, DRAP1,
RHBDF1, TUBB6, LMNA, CCM2, STEAP1, GJD3, GBP3, CTU1, REEP4, ITPKA, GLIPR1, CALHM2, CPOX, RAB10, CORO1C, FOXF2, EIF2AK4, RP11-5A19.5, CHIC2, LMO7, FAS, CAPN15, FCRLB, MT1E, CKAP4,
ADAM9, TICAM2, TK1, HSPB1, ADAT3, PPP4C, RAB43, TOR4A, MSN, CAMK1, RRS1, TOMM34, FBXL8, NAA50, PVR, ANO10, POGLUT3, FHOD1, ARHGEF1, CD58, GSTO1, ZBTB45P1, POLR2L, SYPL1, BMAL2,
IGFBP6, LRRC8E, IER5, PLS3, FAM114A1, ARPC5, MAFK, TGFB1I1, GLRX2, TNFRSF1A, DLC1, NMU, BAX, FHL3, TAX1BP3, TXN, DIAPH3, PDCD1LG2, PLK2, DYNLT4, RNASEH1, PDLIM7, TRIM8, VASP, ARAP3,
MYOF, NKX2-5, TPM4, PAPSS2, PTGER4, CEP55, CATSPER1, MLPH, RARG, NPM1P9, PLEKHF1, BDNF, ERLIN1, ARHGAP18, ILK, TOR1A, BZW1, PALM2AKAP2, ALYREF, WNK4, CBR1, CFL1, RAB35, LZTS2, SPINDOC,
ZNF703, TFDP1, ARPC4, SYDE1, BUB3, FLNA, PHLDA3, SRPX, NEK7, EDEM1, PAWR, ARPC5L, RALB, CREB3L1, ADK, PROCR, ERGIC2, GLRX3, NR2F2, PARP4, GREM1, PLOD3, RP11-29H23.5, LAMP1, ELK3,
ANLN, PLCB3, ANXA1, HIC1, DTYMK, GSDME, SH3RF1, CLIC1, ARPC2, UAP1, NRGN, SLC2A4RG, NT5E, CCDC137, KCTD5, MSRB3, AC243687.1, GNG10, RPSAP9, NUTF2, DKK1, SEC24D, ATL3, SPATC1L, SH3BP4,
KCTD9, H2AX, NQO1, MOXD1, TLN1, HPS6, EIF5A, RPS27L, YES1, RPL29P19, TRIP6, NMI, CASP1, PDF, RP11-321N4.5, DECR2, MYDGF, RGS3, GNG12, CAVIN1, CCDC102A, RP11-196G11.1, CPNE7, ZCCHC24, PYROXD2,
NHERF2, FAM120A, MYL12A, NMT2, HTR7P1, YKT6, TLR4, CTXN1, UCN, ACTL10, IFRD2, GTPBP6, RP2, UBA7, UBE2S, IKBKG, CDK2AP1, ITGB1, SHMT2, GNAI2, RPS6KA4, STARD13, SPEG, CSF1, TNS2,
ZNRF2P1, FOXD1, CEBPB, SRPX2, ACTN4, SMS, ABHD16B, ACTR3, CAP1, PRSS23, RHOC, NEDD1, SZRD1, PELO, ARSJ, CCDC85B, ELMO3, HYI, HDAC7, ISG15, CMTM7, CTC-281F24.5, CDC42EP3, CDKN3, STING1
